Organism: Homo sapiens
Source: DSigDB
Evidence: approved drug, ChEMBL activity

Targets (2):
- CYP1A2 (cytochrome P450 family 1 subfamily A member 2): AC50 3981.07 nM
- GMNN (geminin DNA replication inhibitor): Potency 285.7 nM

Compound: mebendazole
